Organism: Mus musculus
Source: Rat Genome Database disease ontology annotations
Further genes annotated only to more specific terms: 1477
Evidence codes: EXP inferred from experiment; IAGP association of genotype and phenotype; IMP mutant phenotype; ISO sequence orthology

Genes annotated directly (158):
- 2700049A03Rik: ISO from CTD PMID:15554946
- Actb: ISO from CTD PMID:22366783
- Actg1: ISO from CTD PMID:22366783
- Ahr: ISO from CTD PMID:36093370
- Alx1: ISO from CTD PMID:9847249
- Alx4: ISO from CTD PMID:9847249
- Ank: ISO from CTD PMID:18027777
- Anxa1: ISO from CTD PMID:17405164
- Apaf1: ISO from CTD PMID:9753320
- Atp6ap2: ISO from CTD PMID:16759393
- Atrx (ATRX, chromatin remodeler): ISO from CTD PMID:19291773
- B3gat3: ISO from CTD PMID:16759393
- B4galt7: ISO from CTD PMID:16759393
- Bmpr1a: ISO from CTD PMID:15804571
- Bmpr1b: ISO from CTD PMID:15804571
- Bnc2 (basonuclin zinc finger protein 2): ISO from CTD PMID:19706529
- Chst14: ISO from CTD PMID:20842734
- Cntn4: ISO from CTD PMID:15106122
- Col11a1: ISO from CTD PMID:19638309
- Col11a2: ISO from CTD PMID:16637051
- Col2a1: ISO from CTD PMID:15562585
- Colec11: ISO from CTD PMID:21258343
- Csnk1a1: ISO from CTD PMID:16759393
- Ctnnb1: ISO from CTD PMID:11262227
- Dcaf7: ISO from CTD PMID:16759393
- Dll3: ISO from CTD PMID:17849441
- Dlx1: ISO from CTD PMID:9187081
- Dlx2: ISO from CTD PMID:9187081
- Dlx5: ISO from CTD PMID:10433909
- Dlx6: ISO from CTD PMID:14666512
- Dnmt3a: ISO from CTD PMID:24614070
- Dnmt3b: ISO from CTD PMID:17908720
- Ece1: ISO from CTD PMID:9449665
- Edn1: IMP PMID:8152482; ISO from CTD PMID:10100047
- Ednra: ISO from CTD PMID:17294360
- Egfr: ISO from CTD PMID:10319864
- Ep300: ISO from CTD PMID:26921506
- Ercc6 (excision repair cross-complementing rodent repair deficiency, complementation group 6): ISO from CTD PMID:18628313
- Erf: ISO from CTD PMID:23354439
- Ets2: ISO from CTD PMID:19764029
- Eya1: ISO from CTD PMID:10471511
- Fadd: ISO from CTD PMID:17656375
- Fgd1: ISO from CTD PMID:7954831
- Fgf3: ISO from CTD PMID:17656375
- Fgf8: ISO from CTD PMID:16720880
- Fgfr1: IMP PMID:21538817; ISO from CTD PMID:12514106
- Fgfr2: IMP PMID:21538817; ISO from CTD PMID:10631169
- Fmr1: ISO from CTD PMID:17065172
- Folr1: ISO from CTD PMID:15800851
- Foxc2: ISO from CTD PMID:9106663
- Foxi1: ISO from CTD PMID:16759393
- Foxp2: ISO from CTD PMID:17033973
- Frem1: IAGP PMID:23536828
- Fzd4: ISO from CTD PMID:17103440
- Gabrb3: ISO from CTD PMID:15878204
- Gata2: ISO from CTD PMID:20707411
- Gna11: IMP PMID:9687499
- Gnaq: IMP PMID:9687499; ISO from CTD PMID:9687499
- Gp1bb (glycoprotein Ib, beta polypeptide): ISO from CTD PMID:15213848
- Gpc4: ISO from CTD PMID:16759393
- Gpc6: ISO from CTD PMID:19481194
- Gsc: ISO from CTD PMID:10433910
- Gtf2ird1: ISO from CTD PMID:20007321
- H4c14 (H4 clustered histone 14): ISO from CTD PMID:28920961
- Hapln1: ISO from CTD PMID:9988279
- Hmx1: ISO from CTD PMID:19379485
- Hoxa1: ISO from CTD PMID:10529420
- Hoxa3: ISO from CTD PMID:1673020
- Hoxb1: ISO from CTD PMID:10529420
- Hspg2 (perlecan (heparan sulfate proteoglycan 2)): ISO from CTD PMID:10545953
- Idh2: ISO from CTD PMID:27469509
- Irf6: ISO from CTD PMID:17041601
- Irx5: ISO from CTD PMID:22581230
- Itgb1bp1: ISO from CTD PMID:17567669
- Jag2: ISO from CTD PMID:9531541
- Kansl1: ISO from CTD PMID:22544363
- Kif3a (kinesin family member 3A): ISO from CTD PMID:17698054
- Letm1: ISO from CTD PMID:14706454
- Lmna: ISO from CTD PMID:15726408
- Lpar1: ISO from CTD PMID:11087877
- Lrp2: ISO from CTD PMID:17632512
- Ltbp3: ISO from CTD PMID:11790802
- Masp1: ISO from CTD PMID:21258343
- Mbtps1: ISO from CTD PMID:16759393
- Mecp2: ISO from CTD PMID:19559301
- Mmp13: ISO from CTD PMID:17728286
- Mmp2: ISO from CTD PMID:17400654
- Mnt (max binding protein): ISO from CTD PMID:15028671
- Msl3: ISO from CTD PMID:30224647
- Msx1: ISO from CTD PMID:12163415
- Msx2: ISO PMID:10742103; ISO from CTD PMID:9147639
- Mthfd1l: IMP PMID:23267094
- Ndst1: ISO from CTD PMID:16020517
- Nipbl: ISO from CTD PMID:19763162
- Notch1: ISO from CTD PMID:17849441
- Nrxn1: ISO from CTD PMID:18057082
- Pax3: ISO from CTD PMID:14556253
- Pax6: ISO from CTD PMID:7559133
- Pbx4: ISO from CTD PMID:16759393
- Pdgfra: ISO from CTD PMID:11023856
- Phex: ISO from CTD PMID:1962291
- Pitx2 (paired-like homeodomain transcription factor 2): ISO from CTD PMID:10499585
- Prkra: ISO from CTD PMID:22194846
- Ptch1: ISO from CTD PMID:16405370
- Pten: ISO from CTD PMID:14574156
- Rab39b: ISO from CTD PMID:20159109
- Rad23b: ISO from CTD PMID:11809813
- Rai1: ISO from CTD PMID:19116176
- Rax: ISO from CTD PMID:15789424
- Rcan1 (regulator of calcineurin 1): ISO from CTD PMID:15906378
- Rdh10: ISO from CTD PMID:27793605
- Rhoa: ISO from CTD PMID:31570889
- Runx2: ISO from CTD PMID:14688224
- Ryk: ISO from CTD PMID:10932185
- Sack1h: ISO from CTD PMID:19407157
- Sall3: ISO from CTD PMID:15282310
- Sall4: ISO from CTD PMID:16402211
- Satb2 (special AT-rich sequence binding protein 2): ISO from CTD PMID:16960803
- Sec61a1: ISO from CTD PMID:16759393
- Setbp1: ISO from CTD PMID:20436468
- Sh3pxd2b: ISO from CTD PMID:19669234
- Sim2 (single-minded family bHLH transcription factor 2): ISO from CTD PMID:12203729
- Sin3a: ISO from CTD PMID:27399968
- Six1: ISO from CTD PMID:12834866
- Ski: ISO from CTD PMID:9284043
- Slc26a2: ISO from CTD PMID:18925670
- Slc35d1: ISO from CTD PMID:16759393
- Smad2: ISO from CTD PMID:15183723
- Smad3: ISO from CTD PMID:15183723
- Smad4: ISO from CTD PMID:22158539
- Sox9 (SRY (sex determining region Y)-box 9): ISO from CTD PMID:11807034
- Spry2: ISO from CTD PMID:17576140
- Srp68: ISO from CTD PMID:16759393
- Stra6: ISO from CTD PMID:18316031
- Surf1: ISO from CTD PMID:16765830
- Tbce: ISO from CTD PMID:12389028
- Tbx1: ISO from CTD PMID:15190012
- Tbx15: ISO from CTD PMID:19068278
- Tcf4: ISO from CTD PMID:17436254
- Tcof1: ISO from CTD PMID:16938878
- Tfap2a: ISO from CTD PMID:14534133
- Tfap2b: ISO from CTD PMID:10802654
- Tgfb2: ISO from CTD PMID:9217007
- Tgfbr2: ISO from CTD PMID:16368934
- Thrb: ISO from CTD PMID:10660344
- Tmco1: ISO from CTD PMID:20018682
- Trim37: ISO from CTD PMID:14757854
- Trp53: EXP from CTD PMID:9493073
- Trp63: ISO from CTD PMID:10227294
- Trps1: ISO from CTD PMID:11708946
- Ube3a: ISO from CTD PMID:15878204
- Ufd1: ISO from CTD PMID:10024240
- Unc45b: ISO from CTD PMID:17189627
- Uxs1: ISO from CTD PMID:16759393
- Vsx1: ISO from CTD PMID:15051220
- Zic3: ISO from CTD PMID:17127413
- Zic5: ISO from CTD PMID:15136147
- Zmpste24: ISO from CTD PMID:17152860

Disease: Craniofacial Abnormalities
Congenital structural deformities, malformations, or other abnormalities of the cranium and facial bones.
Identifier: DOID:9008731
Synonyms: Craniofacial Abnormality
Parent terms: is a Musculoskeletal Abnormalities
Child terms with annotated genes: Loeys-Dietz syndrome (12); Costello syndrome (8); Donohue syndrome (1); Birk-Barel syndrome (2); Marshall-Smith syndrome (1); Fontaine progeroid syndrome (1); DNA ligase IV deficiency (1); 3MC syndrome (5); Baraitser-Winter syndrome (2); Van Maldergem syndrome (3); Robinow syndrome (10); oculodentodigital dysplasia (2); Hennekam syndrome (3); chromosome 17q11.2 deletion syndrome (2); chromosome 2p16.1-p15 deletion syndrome (1); Desbuquois dysplasia (2); Goldberg-Shprintzen syndrome (3); Ritscher-Schinzel syndrome (5); fetal encasement syndrome (1); Prieto syndrome (1); hypotonia-cystinuria syndrome (4); White-Sutton syndrome (3); craniolenticulosutural dysplasia (3); Hengel-Maroofian-Schols syndrome (1); diphthamide deficiency syndrome 1 (1); Schinzel-Giedion syndrome (1); impaired intellectual development and distinctive facial features with or without cardiac defects (2); ICHAD syndrome (1); Tayoun-Maawali syndrome (1); craniodiaphyseal dysplasia (3); Worth syndrome (1); Sweeney-Cox syndrome (1); Larsen-like syndrome B3GAT3 type (3); Klippel-Feil syndrome 4 (1); Kleefstra syndrome (14); cerebrooculofacioskeletal syndrome 2 (1); cerebrooculofacioskeletal syndrome 4 (1); syndromic X-linked intellectual disorder Lujan-Fryns-type (1); frontonasal dysplasia (6); congenital limbs-face contractures-hypotonia-developmental delay syndrome (2); Teebi hypertelorism syndrome (3); DeSanto-Shinawi syndrome (1); mandibuloacral dysplasia type B lipodystrophy (1); immunodeficiency-centromeric instability-facial anomalies syndrome (4); Riddle syndrome (1); Axenfeld-Rieger syndrome type 1 (2); CODAS syndrome (1); craniofacial-deafness-hand syndrome (1); Floating-Harbor syndrome (2); combined oxidative phosphorylation deficiency 2 (1); Marshall syndrome (1); trichodontoosseous syndrome (1); Temtamy syndrome (1); DOORS syndrome (4); Schaaf-Yang syndrome (2); geleophysic dysplasia (3); otopalatodigital syndrome spectrum disorder (4); Mullegama-Klein-Martinez syndrome (1); midface hypoplasia, hearing impairment, elliptocytosis, and nephrocalcinosis (1); linear skin defects with multiple congenital anomalies 2 (1)
